Organism: Bos taurus
Source: Gene Ontology annotations
Aspect: biological process
Evidence codes: IBA biological aspect of ancestor; IEA electronic annotation

Genes annotated directly (3):
- LOC512869 (ring finger protein 213-like): involved in, IBA
- SFRP5 (secreted frizzled related protein 5): involved in, IEA
- ZNRF3 (zinc and ring finger 3): involved in, IEA

GO term: negative regulation of non-canonical Wnt signaling pathway
Any process that stops, prevents, or reduces the frequency, rate or extent of non-canonical Wnt signaling pathway.
Identifier: GO:2000051
Synonyms: negative regulation of beta-catenin-independent Wnt receptor signaling pathway; negative regulation of non-canonical Wnt receptor signaling pathway; negative regulation of non-canonical Wnt receptor signalling pathway; negative regulation of non-canonical Wnt-activated signaling pathway
Parent terms: is a negative regulation of Wnt signaling pathway; is a regulation of non-canonical Wnt signaling pathway
Regulates: negatively regulates non-canonical Wnt signaling pathway
